Organism: Mus musculus
Source: Enrichr library MGI Mammalian Phenotype 2017
Set type: genes associated with a phenotype

Genes (25):
- Xpa (xeroderma pigmentosum, complementation group A)
- Fen1 (flap structure specific endonuclease 1)
- Tspan33 (tetraspanin 33)
- Fah (fumarylacetoacetate hydrolase)
- Sav1 (salvador family WW domain containing 1)
- Fzr1 (fizzy and cell division cycle 20 related 1)
- Apc (APC, WNT signaling pathway regulator)
- Sod1 (superoxide dismutase 1, soluble)
- Cbx7 (chromobox 7)
- Fasl (Fas ligand)
- Rad50 (RAD50 double strand break repair protein)
- Trp53 (transformation related protein 53)
- Cers2 (ceramide synthase 2)
- Trim24 (tripartite motif-containing 24)
- Brca1 (breast cancer 1, early onset)
- Bhmt (betaine-homocysteine methyltransferase)
- Cul9 (cullin 9)
- Msh2 (mutS homolog 2)
- Gtf2ird1 (general transcription factor II I repeat domain-containing 1)
- Amfr (autocrine motility factor receptor)
- Pinx1 (PIN2/TERF1 interacting, telomerase inhibitor 1)
- Rassf1 (Ras association (RalGDS/AF-6) domain family member 1)
- Plk3 (polo like kinase 3)
- Sptbn1 (spectrin beta, non-erythrocytic 1)
- Bub1 (BUB1, mitotic checkpoint serine/threonine kinase)

Gene list: MP:0008019 increased liver tumor incidence
